Organism: Caenorhabditis elegans
Source: WormEnrichr library GO Biological Process GeneRIF Predicted zscore
Set type: genes predicted for the term from their co-expression with genes already linked to it

Genes (200):
aat-8, acl-12, acox-1.6, acs-12, acs-22, adah-1, B0281.3, bar-1, C05C12.4, C07E3.3, C08F11.13, C15B12.1, C25E10.8, C25F9.5, C26C6.9, C26E1.2, C27H5.2, C28G1.6, C32F10.4, C44H9.5, C50F4.1, C52E2.5, catp-7, cbs-1, ccg-1,
ceeh-1, ceeh-2, cest-26, cest-32, cest-35.1, cest-4, cest-5.2, cest-9.2, chil-16, chil-18, cnnm-2, coel-1, cpz-2, crim-1, ctl-1, ctl-2, cup-16, cyp-32B1, cyp-33C7, cyp-34A9, cyp-43A1, dct-11, dct-6, dec-7, dgat-2,
drr-1, enpp-1, ets-9, F16H6.10, F17C11.12, F19C7.2, F20G2.5, F21A3.11, F22B7.9, F35C11.4, F41C3.2, F41G4.8, F42G2.2, F45D3.4, F46C3.7, F46G10.1, F47B8.4, F47E1.2, F54D1.6, F55H12.3, F56D5.6, F59F5.3, faah-2, fbxa-182, fbxa-189,
fbxa-66, fbxa-87, fshr-1, fut-2, gcp-2.1, gei-1, gpa-17, gsto-3, gtnt-12, H10D12.2, H14N18.4, hacl-1, hex-2, hir-1, hmit-1.3, hum-8, ifo-1, igeg-1, inx-16, ipla-7, itr-1, itx-1, ivns-1, K02E2.6, K07E3.4,
K08F9.1, klo-1, klp-4, kola-5, lact-2, lec-11, lfe-2, lgmn-1, lipl-2, lmp-2, lro-1, lron-7, M01B2.13, M04C3.1, M04D5.3, math-20, math-24, mboa-3, mca-1, nceh-1, ncr-1, nhr-130, nhr-144, nhr-45, nhr-79,
nhr-8, nhr-90, oac-31, otpl-3, pbo-4, pgp-10, pgp-3, pgrn-1, plc-2, pmp-2, pmp-4, prx-13, R07E3.1, R09B5.11, R09F10.1, R09H10.3, R10E8.8, R10H1.1, rcd-1, rcs-1, rege-1, rskn-2, sago-1, sek-4, sgk-1,
sma-10, sma-5, smp-2, srap-1, srr-6, sulp-8, T02C5.1, T04A6.1, T08B1.4, T10B10.8, T10B5.7, T20B3.1, T21C9.6, T28F3.8, tap-1, tep-1, tmbi-4, tps-1, tps-2, tsp-1, tsp-2, ttm-5, ttr-5, twk-34, ugt-5,
ugt-54, ugt-58, unk-1, vhp-1, vpat-1, W02B12.1, W07G4.5, xdh-1, Y102A11A.3, Y105C5A.24, Y17D7C.3, Y32F6B.1, Y43C5A.2, Y47G6A.5, Y51A2D.13, Y51B9A.9, Y59H11AR.6, ZC190.4, ZC204.12, ZC239.14, zip-10, zip-12, zipt-2.1, ZK1055.6, ZK1290.13

Set: cellular transition metal ion homeostasis (GO:0046916)
